endomembrane system organization
Canis lupus familiaris, Gene Ontology annotations

A process that is carried out at the cellular level which results in the assembly, arrangement of constituent parts, or disassembly of the endomembrane system.

Identifier: GO:0010256
Synonyms: endomembrane organization; endomembrane system organisation
Parent terms: is a cellular component organization
Child terms with annotated genes: nuclear envelope organization (33); plasma membrane organization (84); endoplasmic reticulum organization (68); Golgi organization (93); endosome organization (36); secretory granule organization (26); synaptic vesicle membrane organization (15)
Aspect: biological process
Further genes annotated only to more specific terms: 325
Evidence codes: IBA biological aspect of ancestor; IEA electronic annotation

Genes annotated directly (1):
- VMP1 (vacuole membrane protein 1): involved in, IBA

Genes annotated directly: involved in, IEA (5):
- ARFGEF1 (ADP ribosylation factor guanine nucleotide exchange factor 1)
- ARFGEF2 (ADP ribosylation factor guanine nucleotide exchange factor 2)
- HOOK1 (hook microtubule tethering protein 1)
- HOOK2 (hook microtubule tethering protein 2)
- SEC23IP (SEC23 interacting protein)
